# rhombomere 5 structural organization

Organism: Rattus norvegicus
Source: Gene Ontology annotations
Aspect: biological process
Evidence codes: ISO sequence orthology; ISS sequence or structural similarity

The process that contributes to creating the structural organization of rhombomere 5. This process pertains to the physical shaping of a rudimentary structure. Rhombomeres are transverse segments of the developing rhombencephalon. Rhombomeres are lineage restricted, express different genes from one another, and adopt different developmental fates. Rhombomeres are numbered in an anterior to posterior order.

Genes annotated directly (1):
- Egr2 (early growth response 2): involved in, ISS; ISO

Identifier: GO:0021665
Synonyms: rhombomere 5 structural organisation
Parent terms: is a rhombomere structural organization; part of rhombomere 5 morphogenesis
